methyltransferase activity
Sus scrofa, Gene Ontology annotations

Catalysis of the transfer of a methyl group to an acceptor molecule.

Identifier: GO:0008168
Parent terms: is a transferase activity, transferring one-carbon groups
Child terms with annotated genes: C-methyltransferase activity (9); N-methyltransferase activity (95); O-methyltransferase activity (26); S-methyltransferase activity (8); RNA methyltransferase activity (61); protein methyltransferase activity (97); S-adenosylmethionine-dependent methyltransferase activity (163); DNA-methyltransferase activity (5); 5,10-methylenetetrahydrofolate-dependent methyltransferase activity (1); dimethyl selenide methyltransferase activity (1)
Aspect: molecular function
Evidence codes: IBA biological aspect of ancestor; IEA electronic annotation

Genes annotated directly (3):
- A0A287A0X8: enables, IBA
- TMT1A (thiol methyltransferase 1A): enables, IBA
- TRMT11 (tRNA methyltransferase 11 homolog): enables, IEA; IBA

Genes annotated directly: enables, IEA (75):
- PRMT7 (protein arginine methyltransferase 7)
- LOC110258194 (acetylserotonin O-methyltransferase)
- KMT5A (lysine methyltransferase 5A)
- METTL15 (methyltransferase like 15)
- BCDIN3D (BCDIN3 domain containing RNA methyltransferase)
- LOC110255302 (putative leucine carboxyl methyltransferase 1)
- PRMT3 (protein arginine methyltransferase 3)
- DNMT3B (DNA methyltransferase 3 beta)
- MRM3 (mitochondrial rRNA methyltransferase 3)
- METTL8 (methyltransferase 8, tRNA N3-cytidine)
- MRM1 (mitochondrial rRNA methyltransferase 1)
- BHMT (betaine--homocysteine S-methyltransferase)
- METTL16 (methyltransferase 16, RNA N6-adenosine)
- SUV39H1 (SUV39H1 histone lysine methyltransferase)
- SUV39H2 (SUV39H2 histone lysine methyltransferase)
- DPH5 (diphthamide biosynthesis 5)
- NNMT (nicotinamide N-methyltransferase)
- NOP2 (NOP2 nucleolar protein)
- METTL2A (methyltransferase 2A, tRNA N3-cytidine)
- LOC100739557 (leucine carboxyl methyltransferase 1)
- COQ5 (coenzyme Q5, methyltransferase)
- SMYD3 (SET and MYND domain containing 3)
- EEF1AKMT4 (EEF1A lysine methyltransferase 4)
- METTL5 (methyltransferase 5, N6-adenosine)
- EEF1AKMT3 (EEF1A lysine methyltransferase 3)
- ALKBH8 (alkB homolog 8, tRNA methyltransferase)
- EEF1AKMT2 (EEF1A lysine methyltransferase 2)
- NSUN7 (NOP2/Sun RNA methyltransferase family member 7)
- TRMT44 (tRNA methyltransferase 44 homolog)
- A0A5G2QJF6
- NTMT1 (N-terminal Xaa-Pro-Lys N-methyltransferase 1)
- CMTR2 (cap methyltransferase 2)
- LOC110255326 (leucine carboxyl methyltransferase 1)
- MGMT (O-6-methylguanine-DNA methyltransferase)
- FBL (fibrillarin)
- NSUN5 (NOP2/Sun RNA methyltransferase 5)
- MEPCE (methylphosphate capping enzyme)
- HEMK1 (HemK methyltransferase family member 1)
- RRP8 (ribosomal RNA processing 8)
- MRM2 (mitochondrial rRNA methyltransferase 2)
- LOC100626661 (leucine carboxyl methyltransferase 1)
- ZCCHC4 (zinc finger CCHC-type containing 4)
- HEMK2 (HemK methyltransferase 2, ETF1 glutamine and histone H4 lysine)
- EHMT1 (euchromatic histone lysine methyltransferase 1)
- EEF1AKMT1 (EEF1A lysine methyltransferase 1)
- METTL17 (methyltransferase like 17)
- HNMT (histamine N-methyltransferase)
- SAMTOR (S-adenosylmethionine sensor upstream of mTORC1)
- FTSJ3 (FtsJ RNA 2'-O-methyltransferase 3)
- LOC110258596 (leucine carboxyl methyltransferase 1-like)
- NSUN3 (NOP2/Sun RNA methyltransferase 3)
- TRDMT1 (tRNA aspartic acid methyltransferase 1)
- LOC100520426
- SETD7 (SET domain containing 7, histone lysine methyltransferase)
- NTMT2 (N-terminal Xaa-Pro-Lys N-methyltransferase 2)
- FTSJ1 (FtsJ RNA 2'-O-methyltransferase 1)
- METTL6 (methyltransferase 6, tRNA N3-cytidine)
- CMTR1 (cap methyltransferase 1)
- TRMT13 (tRNA methyltransferase 13 homolog)
- DNMT1 (DNA methyltransferase 1)
- MTR (5-methyltetrahydrofolate-homocysteine methyltransferase)
- NSUN6 (NOP2/Sun RNA methyltransferase 6)
- TGS1 (trimethylguanosine synthase 1)
- DOT1L (DOT1 like histone lysine methyltransferase)
- PRMT5 (protein arginine methyltransferase 5)
- NSUN2 (NOP2/Sun RNA methyltransferase 2)
- DNMT3A (DNA methyltransferase 3 alpha)
- INMT (indolethylamine N-methyltransferase)
- SETDB1 (SET domain bifurcated histone lysine methyltransferase 1)
- LOC100625764 (leucine carboxyl methyltransferase 1-like)
- FBLL1 (fibrillarin like rRNA 2'-O-methyltransferase 1)
- NSUN4 (NOP2/Sun RNA methyltransferase 4)
- ASMTL (acetylserotonin O-methyltransferase like)
- METTL4 (methyltransferase 4, N6-adenosine)
- PNMT (phenylethanolamine N-methyltransferase)

Further genes annotated to more specific terms (109):
EEF2KMT, METTL21A, CARNMT1, ZNF605, METTL13, TRMT1, SETD1B, PRMT8, TYMS, KMT5B, ATPSCKMT, TP53BP1, TOMT, TSLIG3B, TFB2M, SMYD5, HPD, A0A5G2QJQ4, KMT2C, CARM1, AS3MT, COMTD1, ETFBKMT, RNMT, SMYD1,
ASH1L, LOC100514009, TRMT10B, PCIF1, BUD23, DIMT1, EMG1, NSD3, GNMT, NSD2, TRMT9B, PCMT1, PRMT2, EZH1, SMYD2, KDM6B, TPMT, TRMT61B, TMT1B, TFB1M, METTL22, CAMKMT, COQ3, NDUFAF7, TRMT61A,
PRDM8, PRDM16, TRMT1L, EHMT2, TARBP1, PRDM7, DCPH1, TRMT10A, TRMT5, METTL21C, TYW3, METTL9, SETD1A, NDUFAF5, KMT2A, SETDB2, SETD2, SETD5, LOC106509183, METTL18, ANTKMT, METTL3, METTL14, FDXACB1, SETD3,
SETBP1, TRMT10C, PRMT6, TRMT2A, METTL21EP, PRDM6, TRMT2B, CSKMT, JARID2, SETD4, KMT5C, TSLIG3A, GAMT, SETD6, METTL1, PRMT1, METTL23, PCMTD2, PCMTD1, THUMPD3, THUMPD2, TRMT112, COMT, HENMT1, PEMT,
METTL25B, PRDM2, ICMT, NSD1, PRMT9, VCPKMT, FBXO11, KMT2B, EZH2
